growth hormone receptor activity
Canis lupus familiaris, Gene Ontology annotations

Combining with a growth hormone and transmitting the signal from one side of the membrane to the other to initiate a change in cell activity.

Identifier: GO:0004903
Parent terms: is a cytokine receptor activity
Aspect: molecular function
Evidence codes: IBA biological aspect of ancestor; IEA electronic annotation

Genes annotated directly (3):
- CSF2RA (colony stimulating factor 2 receptor subunit alpha): enables, IBA
- GHR (growth hormone receptor): enables, IEA; IBA
- LOC100686341 (granulocyte-macrophage colony-stimulating factor receptor subunit alpha-like): enables, IBA
